# S-formylglutathione hydrolase activity

Organism: Candida tropicalis MYA-3404
Source: Gene Ontology annotations
Aspect: molecular function
Evidence codes: IEA electronic annotation

Catalysis of the reaction: S-formylglutathione + H2O = formate + glutathione + H+.

Genes annotated directly (1):
- CTRG_05888 (S-formylglutathione hydrolase): enables, IEA

Identifier: GO:0018738
Parent terms: is a thiolester hydrolase activity
